# embryonic/larval tracheal section

Organism: Drosophila melanogaster
Source: FlyBase phenotype annotations (phenotypic class, or the anatomical structure affected)

Section of the larval tracheal system from its maturation in late embryonic stages, to its degeneration/transformation during metamorphosis.

Genes whose perturbation gives this phenotype (55):
- Hs6st (Heparan sulfate 6-O-sulfotransferase): Hs6st<d770> PMID:16966419
- btl (breathless): btl<ΔOh10> PMID:10498681
- bark (bark beetle): bark<J55> PMID:25982676; bark<K104> PMID:25982676; bark<N43> PMID:25982676; 4 more
- kkv (krotzkopf verkehrt): kkv<1> PMID:16287975; kkv<1> PMID:16431371
- DAAM (Dishevelled Associated Activator of Morphogenesis): DAAM<Ex1> PMID:16469972
- barr (barren): barr<k14014> PMID:9927461
- Duox (Dual oxidase): Duox<unspecified> (embryonic stage 17) PMID:30926832
- pnt (pointed): pnt<E039> (embryonic stage) PMID:21061018; pnt<Δ88> (embryonic stage) PMID:21061018
- Gasp (gasp): Gasp<d02290> (embryonic stage) PMID:23826295
- Sar1 (Secretion-associated Ras-related 1): Sar1<05712> PMID:25753515
- Zpr1 (Zpr1): Zpr1<31ZZ> (somatic clone) PMID:23029159
- tkv (thickveins): tkv<8> PMID:10079360; tkv<7> PMID:9310322; tkv<8> PMID:9310322
- sima (similar): sima<KG07607> (conditional) PMID:19285057
- pck (pickel): pck<G0012> PMID:16431371; pck<VE896> (embryonic stage) PMID:30601807
- rho (rhomboid): rho<PΔ38> PMID:9409686
- pio (piopio): pio<17C> (embryonic stage) PMID:37872795; pio<5M> (embryonic stage) PMID:37872795
- sdk (sidekick): sdk<MB05054> (embryonic stage) PMID:31353315
- Alas (Aminolevulinate synthase): Alas<unspecified> PMID:30926832
- trh (trachealess): trh<3> PMID:21213301; trh<10512> PMID:8978055; trh<10512> PMID:21213301; 1 more
- Taldo (Transaldolase): tal<pri-3> PMID:17486114
- stumps (stumps): stumps<unspecified> PMID:20154139
- Egfr (Epidermal growth factor receptor): Egfr<f24> PMID:23029159; Egfr<f2> PMID:23029159; Egfr<k05115> PMID:23029159
- thr (three rows): thr<k01302> PMID:9927461; thr<k07336> PMID:9927461
- PTPMT1 (Protein tyrosine phosphatase, mitochondrial 1): Ptpmt1<mut1> (third instar larval stage) PMID:32629421; Ptpmt1<mut3> (third instar larval stage) PMID:32629421; Ptpmt1<mut2> (third instar larval stage) PMID:32629421
- mmy (mummy): mmy<LM42> PMID:16287975; mmy<LM24> PMID:16287975; mmy<LM51> PMID:16287975; 14 more
- cnk (connector enhancer of ksr): cnk<unspecified> (germline clone) PMID:9927462
- serp (serpentine): serp<e02821> PMID:16431371
- M6 (M6): M6<MB02608> (embryonic stage) PMID:32857972
- spi (spitz): spi<3> PMID:9409686
- Sap-r (Saposin-related): Sap-r<2.2> (larval stage) PMID:28389479
- Btk (Bruton tyrosine kinase): Btk<k05610> PMID:16469972
- Rho1 (Rho1): Rho1<72F> PMID:16469972
- vvl (ventral veins lacking): vvl<dfr-E82> (embryonic stage) PMID:21061018
- bnl (branchless): bnl<00857> PMID:10535739
- verm (vermiform): verm<KG07819> PMID:16431371
- Hsp60C (Heat shock protein 60C): Hsp60C<1> PMID:16385159
- Sec23 (Secretory 23): Sec23<9G> (first instar larval stage) PMID:20520821; Sec23<9G> PMID:25753515; Sec23<9G> PMID:20520821; 1 more
- crp (cropped): crp<k10415> PMID:25888431; crp<k00809> PMID:25888431
- ago (archipelago): ago<3> (conditional) PMID:19285057
- Sec61beta (Sec61 beta subunit): Sec61β<14448> PMID:10564656
- Sec24CD (Secretory 24CD): Sec24CD<IP> PMID:20520821; Sec24CD<1> PMID:25753515; Sec24CD<1> PMID:20520821; 1 more
- S (Star): S<IIN> PMID:9409686
- shg (shotgun): shg<R69> PMID:20184661
- dmt (dalmatian): dmt<589> PMID:20503358; dmt<unspecified> (embryonic stage 13) PMID:20503358; dmt<unspecified> (embryonic stage 12) PMID:20503358; 3 more
- Mtp (Microsomal triacylglycerol transfer protein): Mtp<2L3637> (somatic clone) PMID:23132924; Mtp<2L4501> (somatic clone) PMID:23132924
- garz (gartenzwerg): garz<Δ137> PMID:22302994
- Mmp1 (Matrix metalloproteinase 1): Mmp1<unspecified> (ectopic) PMID:12530966
- Np (Notopleural): Np<C2> (embryonic stage 17) PMID:30601807; Np<P6> (embryonic stage 17) PMID:30601807
- apt (apontic): apt<tdf-PΔ3> (germline clone) PMID:9384592; apt<tdf-PΔ4> PMID:9384592; apt<tdf-PΔ3> PMID:9384592; 2 more
- heca (headcase): heca<Fus-6-20> PMID:9531534; heca<Fus-6-50> PMID:9531534; heca<Fus-6> PMID:9531534
- tpr (tracheal-prostasin): tpr<F1> (embryonic stage 17) PMID:30601807; tpr<D1> (embryonic stage 17) PMID:30601807
- Src42A (Src oncogene at 42A): Src42A<E1> PMID:16469972
- wal (walrus): wal<k14036> PMID:9927461
- apn (apnoia): apn<1> (second instar larval stage) PMID:30645584
- sas (stranded at second): sas<unspecified> PMID:1339334

Further genes annotated to more specific terms (135):
- 2L0028
- 2L0058
- 2L0128
- 2L0196
- 2L0372
- 2L0439
- 2L0445
- 2L1506
- 2L1687
- 2L1693
- 2L2181
- 2L2676
- 2L2769
- 2L3090
- 2L3179
- 2L3191
- 2L3696
- 2L3707
- 2L3910
- 2L4333
- 2L4771
- aft (adrift)
- aop (anterior open)
- arm (armadillo)
- Atpalpha (Na pump alpha subunit)
- awd (abnormal wing discs)
- balloon
- Blimp-1 (Blimp-1)
- Catsup (Catecholamines up)
- Chc (Clathrin heavy chain)
- chico (chico)
- cincher
- comm (commissureless)
- constricted
- conv (convoluted)
- corset
- crok (crooked)
- csw (corkscrew)
- CycA (Cyclin A)
- dap (dacapo)
- Delta (delta)
- deltaCOP (Coat Protein (coatomer) delta)
- dpy (dumpy)
- dsb (debris buster)
- dsh (dishevelled)
- ed (echinoid)
- Eogt (EGF-domain O-GlcNAc transferase)
- esg (escargot)
- exp (expansion)
- eya (eyes absent)
- fand (fandango)
- fj (four-jointed)
- flash-flood (flash flood)
- form3 (formin 3)
- gammaCOP (Coat Protein (coatomer) gamma)
- GckIII (Germinal centre kinase III)
- gcm (glial cells missing)
- Girdin (girdin)
- hb (hunchback)
- hh (hedgehog)
- Hs2st (Heparan sulfate 2-O-sulfotransferase)
- if (inflated)
- InR (Insulin-like receptor)
- jing (jing)
- knk (knickkopf)
- kune (kune-kune)
- Lac (Lachesin)
- loose-caboose (loose caboose)
- Mad (Mothers against dpp)
- mbo (members only)
- Mcr (Macroglobulin complement-related)
- mew (multiple edematous wings)
- Mipp1 (Multiple inositol polyphosphate phosphatase 1)
- mir-14 (mir-14 stem loop)
- missing-parts (missing parts)
- Mmp2 (Matrix metalloproteinase 2)
- Mrtf (Myocardin-related transcription factor)
- mys (myospheroid)
- N (Notch)
- nej (nejire)
- nrv2 (nervana 2)
- nst (nesthocker)
- obst-A (obstructor-A)
- pasi1 (pasiflora 1)
- peb (pebbled)
- ple (pale)
- por (porcupine)
- ptc (patched)
- Pu (Punch)
- put (punt)
- pyd (polychaetoid)
- Rab9 (Rab9)
- rhea (rhea)
- rib (ribbon)
- rtv (retroactive)
- ru (roughoid)
- salm (spalt major)
- sano (serrano)
- sax (saxophone)
- Sdc (Syndecan)
- Sec5 (Secretory 5)
- seq (sequoia)
- sfl (sulfateless)
- sgl (sugarless)
- shi (shibire)
- short-round
- shot (short stop)
- sinu (sinuous)
- sli (slit)
- small-potatoes
- sog (short gastrulation)
- sqh (spaghetti squash)
- sr (stripe)
- steeple (steeple)
- sty (sprouty)
- Tb (Tubby)
- tin (tinman)
- tnc (tenectin)
- Tsf2 (Transferrin 2)
- ttk (tramtrack)
- twi (twist)
- tyn (trynity)
- udt (undicht)
- uif (uninflatable)
- unpg (unplugged)
- vari (varicose)
- Vha13 (Vacuolar H[+] ATPase 13kD subunit)
- Vha26 (Vacuolar H[+]-ATPase 26kD subunit)
- Vhl (von Hippel-Lindau)
- Vps35 (Vacuolar protein sorting 35)
- wash (washout)
- wb (wing blister)
- wg (wingless)
- wun (wunen)
- zfh1 (Zn finger homeodomain 1)

Identifier: FBbt:00000211
Parent terms: is a tracheal section; part of larval tracheal system
Child terms with annotated genes: embryonic/larval tracheal dorsal trunk (130); embryonic/larval tracheal lateral trunk (17); embryonic/larval tracheal transverse connective (14); embryonic/larval dorsal tracheal branch (32); embryonic/larval dorsal tracheal anastomosis (4); embryonic/larval visceral tracheal branch (11); embryonic/larval spiracular tracheal branch (1); embryonic/larval ganglionic tracheal branch (27); embryonic/larval ventral tracheal anastomosis (3); embryonic/larval fat body tracheal branch (1); embryonic/larval lateral group tracheal branch (3); larval tracheal branch of Tr1 (8); larval tracheal branch of Tr10 (4)
